protein binding (part 33 of 61)
Homo sapiens, Gene Ontology annotations

Binding to a protein.

Identifier: GO:0005515
Synonyms: protein amino acid binding
Parent terms: is a binding
Child terms with annotated genes: SNARE binding (98); opsonin binding (21); complement binding (25); farnesylated protein binding (1); G-protein alpha-subunit binding (31); fibronectin binding (29); p53 binding (71); opsin binding (5); dystroglycan binding (12); signaling receptor binding (1356); calmodulin binding (123); lamin binding (17); profilin binding (12); beta-catenin binding (105); cytoskeletal protein binding (962); transcription factor binding (592); Wnt-protein binding (31); growth factor binding (128); enzyme binding (2112); protein domain specific binding (603); cytokine binding (142); clathrin binding (47); cyclin binding (32); hemoglobin binding (9); GTP-dependent protein binding (24); beta-2-microglobulin binding (11); kininogen binding (2); heat shock protein binding (133); translation initiation factor binding (33); G-protein beta-subunit binding (24); G-protein gamma-subunit binding (2); haptoglobin binding (2); ubiquitin-like protein binding (112); copper-dependent protein binding (2); GTPase activating protein binding (12); apolipoprotein binding (18); very-low-density lipoprotein particle binding (5); inhibin binding (4); nodal binding (6); co-receptor binding (13); histone binding (172); identical protein binding (2226); X11-like protein binding (1); ATP-dependent protein binding (7); SMC family protein binding (1); laminin binding (25); proteoglycan binding (40); angiostatin binding (4); phosphatidylinositol 3-kinase binding (27); insulin binding (5); insulin receptor substrate binding (13); transmembrane transporter binding (148); S100 protein binding (14); alpha-catenin binding (11); gamma-catenin binding (12); dynein light chain binding (9); dynein heavy chain binding (14); dynein intermediate chain binding (37); TRAIL binding (5); SMAD binding (79)
Aspect: molecular function
Further genes annotated only to more specific terms: 1014
Evidence codes: IDA direct assay; IMP mutant phenotype; IPI physical interaction; ISS sequence or structural similarity; TAS traceable author statement

Genes annotated directly, continued:
- DUSP7 (dual specificity phosphatase 7): enables, IPI with GHR PMID:12907755; IPI with SPOP PMID:24656772; IPI with IL16 PMID:32296183; IPI with EGLN3 PMID:32296183; 4 more
- PLK1: enables, IPI with CHEK2 (occurs in centrosome; occurs in midbody) PMID:12493754; IPI with CCNB1 PMID:12524548; IPI with KIF20A PMID:12939256; IPI with WEE1 PMID:15070733; 88 more
- TEKT3: enables, IPI with GORASP2 PMID:21516116; IPI with TRAF2 PMID:25416956; IPI with CALCOCO2 PMID:25416956; IPI with GORASP2 PMID:25416956; 32 more
- GUCY1B1: enables, IPI with GUCY1A1 PMID:23505436; IPI with GUCY1A1 PMID:31514202; IPI with GUCY1A1 PMID:33961781
- H2BC5: enables, IPI with H2AX (occurs in nucleus) PMID:28514442; IPI with H2AZ1 (occurs in nucleus) PMID:30021884; IPI with H2AX (occurs in nucleus) PMID:30021884; IPI with H2AZ1 (occurs in nucleus) PMID:33961781; 1 more
- ASF1A: enables, IPI with TLK1 PMID:16189514; IPI with HIRA PMID:16980972; IPI with CHAF1B PMID:16980972; IPI with HIRA PMID:19029251; 27 more
- NEK3: enables, IPI with VAV2 PMID:15618286
- SET: enables, IPI with HMGB2 PMID:11909973; IPI with SET PMID:12628186; IPI with THAP7 PMID:16189514; IPI with RAC1 PMID:17245428; 37 more
- SEPTIN6: enables, IPI with SEPTIN2 (occurs in supramolecular fiber) PMID:16189514; IPI with SEPTIN1 PMID:16189514; IPI with HNRNPA1 PMID:17229681; IPI with UniProtKB:P27958-PRO_0000037577 (occurs in host cell cytoplasm) PMID:17229681; 53 more
- ATP8B2: enables, IPI with CDC50B (occurs in plasma membrane) PMID:20947505; IPI with CDC50A (occurs in plasma membrane) PMID:20947505; IPI with CDC50B (occurs in plasma membrane) PMID:20961850; IPI with CDC50A (occurs in plasma membrane) PMID:20961850
- POLR3F: enables, IPI with PKP2 PMID:11416169; IPI with PRP4K PMID:16169070; IPI with PNRC1 PMID:17612402; IPI with MAF1 PMID:18377933; 20 more
- CPNE7: enables, IPI with ADAMTSL4 PMID:25416956; IPI with KRT75 PMID:32296183; IPI with TRIM27 PMID:32296183; IPI with ZNF18 PMID:32296183; 25 more
- IFT74: enables, IPI with IFT54 PMID:26980730; IPI with IFT81 PMID:26980730; IPI with IFT81 PMID:28428259; IPI with RABL2B PMID:28428259; 8 more
- RTL4: enables, IPI with AGR2 PMID:32296183
- PRKN: enables, IPI with UBE2L3 PMID:10888878; IPI with UniProtKB:Q9Z2Q6 PMID:11078524; IPI with GPR37 (occurs in brain) PMID:11439185; IPI with SNCAIP PMID:11590439; 223 more
- CEP126: enables, IPI with KAT7 PMID:15383276; IPI with GADD45G PMID:15383276; IPI with HTT PMID:15383276; IPI with KAT5 PMID:15383276; 4 more
- ULBP1: enables, IPI with KLRK1 PMID:28559451
- PFDN2: enables, IPI with URI1 PMID:15923622; IPI with PFDN1 PMID:16876117; IPI with UniProtKB:P0C045 PMID:16876117; IPI with UniProtKB:P0C045 (occurs in host cell perinuclear region of cytoplasm; occurs in host cell nucleus) PMID:16876117; 37 more
- FANK1: enables, IPI with COPS5 PMID:20978819; IPI with RYBP PMID:27060496; IPI with KIF1B PMID:32814053; IPI with WFS1 PMID:32814053; 4 more
- CPS1 (carbamoyl-phosphate synthase 1): enables, IPI with RAF1 PMID:12620389; IPI with ARAF PMID:12620389; IPI with YWHAZ PMID:15161933; IPI with YWHAZ PMID:20618440
- ENPP6: enables, IPI with ASPH PMID:32296183
- COX7B: enables, IPI with GNMT PMID:32296183
- GPSM3: enables, IPI with TADA2A PMID:25416956; IPI with GNAI2 PMID:25416956; IPI with GNAI3 PMID:25416956; IPI with MEOX2 PMID:25416956; 56 more
- MRPL12: enables, IPI with POLRMT PMID:17337445; IPI with NOA1 PMID:19103604; IPI with POLRMT PMID:22003127; IPI with POLRMT PMID:28514442; 19 more
- U2AF2: enables, IPI with SF1 PMID:10449420; IPI with U2AF1 PMID:11551507; IPI with SF1 PMID:12718882; IPI with SF1 (occurs in nucleus) PMID:12718882; 118 more
- STT3A: enables, IPI with IRAK2 PMID:21903422; IPI with UniProtKB:Q6PDS3 PMID:21903422; IPI with STING1 PMID:21903422; IPI with RPN1 (occurs in nucleus) PMID:30021884; 8 more
- TEX29: enables, IPI with CLRN2 PMID:32296183; IPI with ZFPL1 PMID:32296183; IPI with APOD PMID:32296183; IPI with TMEM11 PMID:32296183; 19 more
- TRAPPC3L: enables, IPI with TRAPPC2 PMID:21525244; IPI with TRAPPC10 PMID:21525244; IPI with TRAPPC11 PMID:21525244; IPI with TRAPPC12 PMID:21525244
- PRDM6 (PR/SET domain 6): enables, IPI with GRXCR1 PMID:32296183; IPI with CBFA2T2 PMID:32296183; IPI with FRS3 PMID:32296183; IPI with NCK2 PMID:32296183; 65 more
- PCNX2: enables, IPI with ABHD5 PMID:32296183; IPI with SLC30A2 PMID:32296183; IPI with ORMDL1 PMID:32296183
- MED11: enables, IPI with MED22 PMID:12584197; IPI with MED8 (occurs in nucleus) PMID:30021884; IPI with SSC5D PMID:32296183; IPI with GCSH PMID:32296183; 10 more
- PHOSPHO2: enables, IPI with NAB2 PMID:25416956; IPI with ATP5PF PMID:32296183; IPI with FLNA PMID:32296183; IPI with NAB2 PMID:32296183; 6 more
- MAD2L1: enables, IPI with UBD PMID:10200259; IPI with ADAM17 PMID:10527948; IPI with CDC20 PMID:10700282; IPI with MAD1L1 PMID:12006501; 88 more
- ESRRA: enables, IPI with PPARGC1A PMID:12522104; IPI with PPARGC1A PMID:15337744; IPI with PIAS4 PMID:18063693; IPI with PPARGC1A PMID:18063693; 11 more
- GPR45: enables, IPI with OTX2 PMID:32296183; IPI with RAMP1 (occurs in plasma membrane) PMID:39083597; IPI with RAMP2 (occurs in plasma membrane) PMID:39083597
- DNAJC17 (DnaJ heat shock protein family (Hsp40) member C17): enables, IPI with UniProtKB:Q6FHY5 PMID:32296183; IPI with EFTUD2 PMID:35271311; IPI with EFTUD2 PMID:40205054
- COG4: enables, IPI with COG7 PMID:15047703; IPI with COG2 PMID:15047703; IPI with COG1 PMID:15047703; IPI with COG5 PMID:15047703; 18 more
- EGLN1: enables, IPI with HIF1A PMID:11598268; IPI with OS9 PMID:15721254; IPI with HIF1A PMID:16511565; IPI with FKBP8 (occurs in cytoplasm) PMID:17353276; 31 more
- SLC26A8: enables, IPI with RACGAP1 PMID:11278976; IPI with CFTR PMID:22121115
- LNX1: enables, IPI with INPP5K PMID:16002321; IPI with ZBTB43 PMID:16189514; IPI with NADK PMID:16189514; IPI with KRT15 PMID:16189514; 897 more
- MRPL57: enables, IPI with LEUTX PMID:32296183; IPI with CIDEB PMID:32296183
- RNF183 (ring finger protein 183): enables, IPI with FATE1 PMID:16189514; IPI with TAX1BP3 PMID:25416956; IPI with GOPC PMID:25416956; IPI with UBE2K PMID:32296183; 39 more
- SPATA32: enables, IPI with PIK3R3 PMID:32296183; IPI with NTAQ1 PMID:32296183
- SSU72: enables, IPI with RAD21 PMID:20818333; IPI with STAG2 PMID:20818333; IPI with SYMPK PMID:20861839; IPI with GTF2B PMID:29158257; 1 more
- SYCP3: enables, IPI with BLK PMID:28514442; IPI with CDC37 PMID:32296183; IPI with C14orf119 PMID:32296183; IPI with NXF1 PMID:32296183; 1 more
- ASAP1 (ArfGAP with SH3 domain, ankyrin repeat and PH domain 1): enables, IPI with HCK PMID:12029088; IPI with SH3KBP1 PMID:15090612; IPI with FYN PMID:16636290; IPI with HCK PMID:16636290; 31 more
- GAS6: enables, IPI with AXL PMID:16362042; IPI with AXL PMID:18760998; IPI with AXL PMID:20088931; IPI with MERTK PMID:20103767
- TBCK: enables, IPI with PPP1R21 PMID:26496610; IPI with PPP1R21 PMID:37267906
- ENC1: enables, IPI with KEAP1 PMID:19424503; IPI with HTT PMID:26637326; IPI with SQSTM1 PMID:26637326
- KRTAP19-1: enables, IPI with CYSRT1 PMID:32296183; IPI with VGLL3 PMID:32296183; IPI with BHLHE40 PMID:32296183; IPI with TLX3 PMID:32296183; 44 more
- FANCM: enables, IPI with FAAP24 (occurs in nucleus) PMID:17289582; IPI with CENPS PMID:20347429; IPI with FAAP24 PMID:23932590; IPI with TRIM27 PMID:25416956; 4 more
- RTEL1 (regulator of telomere elongation helicase 1): enables, IPI with MMS19 PMID:23585563; IPI with TERF1 PMID:23959892; IPI with UniProtKB:O35144 (happens during S phase) PMID:25620558; IPI with TERF2 (happens during S phase) PMID:25620558; 2 more
- RGS10 (regulator of G protein signaling 10): enables, IPI with PLEKHF2 PMID:32296183
- RPS9: enables, IPI with NPM1 PMID:18420587; IPI with STAT3 PMID:21988832; IPI with RPS2 (occurs in nucleus) PMID:30021884; IPI with RPS2 (occurs in nucleus) PMID:33961781
- SULT1A1: enables, IPI with SULT2B1 PMID:25416956; IPI with SULT2B1 PMID:25910212; IPI with SULT2B1 PMID:31515488; IPI with SULT4A1 PMID:32152050; 1 more
- C20orf141: enables, IPI with APOE PMID:32814053; IPI with HTT PMID:32814053; IPI with ATXN1 PMID:32814053; IPI with JPH3 PMID:32814053
- DCTN1: enables, IPI with ACTR1B PMID:12857853; IPI with BBS4 PMID:15107855; IPI with BICD1 PMID:17139249; IPI with FBXL5 PMID:17532294; 97 more
- TBXAS1: enables, IPI with EEF1A2 PMID:28514442; IPI with EEF1A2 PMID:33961781
- HLA-DMB: enables, IPI with HLA-DMA PMID:21131964; IPI with HLA-DMA PMID:23222639; IPI with AP3M1 PMID:28514442; IPI with AP3M1 PMID:33961781
- BSND: enables, IPI with CLCNKA PMID:12111250; IPI with CLCNKB PMID:12111250; IPI with CDIPT PMID:32296183; IPI with ZFPL1 PMID:32296183; 29 more
- IRF4: enables, IPI with ELP1 PMID:21903422; IPI with IRAK1 PMID:21903422; IPI with TLK2 PMID:21903422; IPI with YTHDC2 PMID:21903422; 3 more
- DNTTIP1: enables, IPI with DNTT PMID:11473582; IPI with HOMEZ PMID:25416956; IPI with MAGEA6 PMID:32296183; IPI with MFAP1 PMID:32296183; 13 more
- KDM2A: enables, IPI with SKP1 PMID:15070733; IPI with RELA PMID:20080798; IPI with SKP1 PMID:24981860; IPI with SKP1 PMID:27705803; 2 more
- PKP3: enables, IPI with SFN PMID:24124604; IPI with PABPC1 PMID:25225333; IPI with FMR1 PMID:25225333; IPI with SFN PMID:29678907; 3 more
- KLF6 (KLF transcription factor 6): enables, IPI with RELA (occurs in nucleus) PMID:24634218; IPI with LMNA PMID:32814053; IPI with GARS1 PMID:32814053; IPI with SPRED1 PMID:32814053; 1 more
- SPINK2 (serine peptidase inhibitor Kazal type 2): enables, IPI with KRTAP5-9 PMID:25416956; IPI with ADAMTSL4 PMID:25416956; IPI with NOTCH2NLA PMID:25416956; IPI with KLK4 PMID:31391482; 3 more
- PPID: enables, IPI with SLC25A4 PMID:16507998; IPI with APP (occurs in mitochondrion) PMID:18806802; IPI with XRCC6 PMID:21146485; IPI with RPS3 PMID:21146485; 6 more
- SERPINF2: enables, IPI with KLK6 PMID:12878203; IPI with KLK13 PMID:14687906
- KCNT1: enables, IPI with MPDZ PMID:36115835; IPI with APBA1 PMID:36115835; IPI with TJP1 PMID:36115835; IPI with DLG1 PMID:36115835; 16 more
- CDC42EP1: enables, IPI with CDC42 PMID:16189514; IPI with CDC42 PMID:20936779; IPI with CDC42 PMID:21988832; IPI with CDC42 PMID:25416956; 8 more
- TP53RK: enables, IPI with TP53 PMID:11546806; IPI with TPRKB PMID:12659830; IPI with CALCOCO2 PMID:16189514; IPI with TPRKB PMID:16189514; 16 more
- UBE2V2: enables, IPI with UBE2N PMID:11473255; IPI with UBE2N PMID:16129784; IPI with UniProtKB:Q94A97 PMID:16786304; IPI with UBE2N PMID:19549727; 2 more
- EPS15L1: enables, IPI with UBQLN1 PMID:16159959; IPI with STON2 PMID:18200045; IPI with CAVIN3 PMID:19262564; IPI with TRAPPC2 PMID:25416956; 11 more
- C2CD3: enables, IPI with OFD1 PMID:24997988; IPI with OFD1 PMID:26496610
- MLYCD: enables, IPI with RBM5 PMID:32296183; IPI with UBALD1 PMID:32296183
- NENF: enables, IPI with PARK7, PINK1 PMID:31536960
- CALD1 (caldesmon 1): enables, IPI with TINF2 PMID:21044950; IPI with SPTAN1 (occurs in nucleus) PMID:30021884; IPI with SPTAN1 (occurs in nucleus) PMID:35271311
- FAM161B: enables, IPI with FAM161A PMID:22791751; IPI with SRGAP2B PMID:32296183; IPI with CCDC88B PMID:32296183; IPI with GOLGA6L9 PMID:32296183; 67 more
- RPRM: enables, IPI with FATE1 PMID:25416956; IPI with TMEM79 PMID:25416956; IPI with BSCL2 PMID:32296183; IPI with HIP1 PMID:32296183; 74 more
- ATP5F1C: enables, IPI with UniProtKB:Q6FHY5 PMID:32296183; IPI with ATP5F1B PMID:33961781; IPI with ATP5F1B PMID:40205054
- UROC1 (urocanate hydratase 1): enables, IPI with ALX1 PMID:32296183
- GSC2: enables, IPI with FAM221B PMID:32296183; IPI with SDCBP PMID:32296183; IPI with TNPO2 PMID:32296183; IPI with KDM6A PMID:32296183; 52 more
- PTPRS: enables, IPI with PTPRN PMID:16273344; IPI with GTF3C3 PMID:32814053; IPI with NTRK3 PMID:32822567; IPI with LRFN4 PMID:32822567; 7 more
- ETF1: enables, IPI with KEAP1 PMID:16189514; IPI with GSPT1 PMID:18256688; IPI with GSPT2 PMID:18447585; IPI with KEAP1 PMID:19615732; 11 more
- PA2G4: enables, IPI with RB1 PMID:11268000; IPI with NUCLEOLIN PMID:15064750; IPI with SIN3A PMID:16254079; IPI with ERBB3 PMID:16832058; 2 more
- EIF1B: enables, IPI with DVL3 PMID:32296183; IPI with SPG21 PMID:32296183; IPI with UCHL1 PMID:32814053; IPI with FUS PMID:32814053
- MTFP1: enables, IPI with OPTN PMID:32814053; IPI with MISO1 PMID:41398051
- C19orf18: enables, IPI with ARL6IP1 PMID:32296183; IPI with MFSD6 PMID:32296183; IPI with IER3IP1 PMID:32296183
- ZNF134: enables, IPI with MFAP1 PMID:32296183; IPI with TNS2 PMID:32296183; IPI with TRIM41 PMID:32296183
- RERE: enables, IPI with ATN1 PMID:16713569; IPI with EHMT2 PMID:18451879; IPI with FAT1 PMID:19131340; IPI with SNRPC PMID:32296183; 3 more
- SELENOK: enables, IPI with ZDHHC6 PMID:25368151; IPI with TMPRSS2 PMID:32296183; IPI with FFAR2 PMID:32296183; IPI with C6orf47 PMID:32296183; 25 more
- VAX2: enables, IPI with POU6F2 PMID:32296183; IPI with UFSP1 PMID:32296183; IPI with PFDN5 PMID:32296183
- ZNF652: enables, IPI with CBFA2T3 PMID:16966434
- ZNF34: enables, IPI with KRTAP10-5 PMID:25416956; IPI with VAC14 PMID:25416956; IPI with VAC14 PMID:29892012
- C4A (complement C4A (Chido/Rodgers blood group)): enables, IPI with TMEM89 PMID:28514442; IPI with TMEM89 PMID:33961781
- SMARCA4: enables, IPI with SMARCB1 PMID:10078207; IPI with SMARCC1 PMID:10078207; IPI with FANCA PMID:11726552; IPI with ARID1A PMID:11780067; 69 more
- CTNS: enables, IPI with GNMT PMID:32296183
- SOCS5: enables, IPI with ELOC PMID:15590694; IPI with ELOB PMID:15590694; IPI with MET PMID:24728074
- MTF1: enables, IPI with AP1M1 PMID:16189514; IPI with AP1M1 PMID:19060904
- GPR15LG: enables, IPI with SUSD2 PMID:25351403; IPI with GPR15 PMID:28936214; IPI with GPR15 PMID:33758080
- PALLD: enables, IPI with EZR PMID:11598191; IPI with SORBS2 PMID:16125169; IPI with NCKIPSD PMID:17537434; IPI with HOMER2 PMID:32296183; 23 more
- ATR: enables, IPI with MSH2 PMID:14657349; IPI with ATRIP PMID:17686975; IPI with IKBKG PMID:18583959; IPI with CDC5L PMID:19633697; 14 more
- BCKDHA: enables, IPI with BCKDHB PMID:10745006; IPI with BCKDHB PMID:12902323; IPI with BCKDHB PMID:15166214; IPI with BCKDHB PMID:15576032; 2 more
- KRTAP5-9: enables, IPI with TYRO3 PMID:21516116; IPI with RNF111 PMID:21516116; IPI with NTN4 PMID:21516116; IPI with CTSZ PMID:21516116; 247 more
- CCNL2: enables, IPI with RUNDC3A PMID:25416956; IPI with ZBTB7B PMID:32296183; IPI with MAGEB2 PMID:32296183; IPI with EMD PMID:32296183; 7 more
- CREB3L3: enables, IPI with ATF6 PMID:16469704; IPI with CREB3 PMID:20102225; IPI with NFIL3 PMID:20102225; IPI with CREB3 PMID:23661758; 19 more
- ERGIC3: enables, IPI with ERGIC1 PMID:15308636; IPI with ERGIC1 (occurs in Golgi apparatus) PMID:15308636; IPI with HP PMID:31142615; IPI with SERPINA1 PMID:31142615; 215 more
- MRPL53: enables, IPI with KIF2A PMID:25416956; IPI with TAX1BP1 PMID:25416956; IPI with IKZF3 PMID:25416956; IPI with SSX2IP PMID:25416956; 11 more
- PPP2R3A: enables, IPI with NKD2 PMID:15687260; IPI with NKD1 PMID:15687260; IPI with UniProtKB:Q99MH6 PMID:15687260; IPI with NKD1 PMID:16567647; 2 more
- SNIP1: enables, IPI with SF3B1 PMID:15231748; IPI with MYC PMID:17157259; IPI with SNW1 (occurs in nucleus) PMID:18794151; IPI with CLK2 PMID:21516116; 37 more
- UNC45B: enables, IPI with HSP90AA1 PMID:25036637; IPI with HSP90AB1 PMID:25036637; IPI with HSP90AA1 PMID:33961781; IPI with HSP90AB1 PMID:33961781
- AP3D1: enables, IPI with CLN3 PMID:15598649
- CDK16 (cyclin dependent kinase 16): enables, IPI with YWHAZ PMID:12154078; IPI with SEC23A PMID:16091426; IPI with CCNYL1 PMID:22184064; IPI with CCNY PMID:22184064; 18 more
- EBF1: enables, IPI with HOMEZ PMID:25416956; IPI with ATPAF2 PMID:25416956; IPI with ATPAF2 PMID:25910212; IPI with POU6F2 PMID:32296183; 2 more
- SLC7A8: enables, IPI with ICAM1 PMID:12716892; IPI with SIGLEC5 PMID:32296183; IPI with SMPD2 PMID:32296183; IPI with NDUFA3 PMID:32296183; 27 more
- RGMB: enables, IPI with BMP2 PMID:25938661; IPI with UniProtKB:P97798 PMID:25938661
- KCNE1: enables, IPI with KCNQ1 PMID:11101505; IPI with KCNQ1 PMID:19521339; IPI with KCNQ1 PMID:20196769; IPI with KCNQ1 PMID:20533308; 2 more
- TUBA1C: enables, IPI with PHF6 PMID:22720776; IPI with UniProtKB:P0DOE7 PMID:25556234; IPI with VIM PMID:27107012; IPI with TPT1 PMID:27607350; 3 more
- KLF2: enables, IPI with KAT2B PMID:16617118; IPI with SMURF1 PMID:21382345; IPI with SMURF1 (occurs in nucleus) PMID:21382345
- RPL17: enables, IPI with UniProtKB:P19712-PRO_0000038050 PMID:24965446
- CFAP53: enables, IPI with TRIM23 PMID:25416956; IPI with TNIP1 PMID:25416956; IPI with PNMA1 PMID:25416956; IPI with CEP70 PMID:25416956; 23 more
- PATE1: enables, IPI with TCF4 PMID:25416956; IPI with REL PMID:25416956; IPI with INCA1 PMID:25416956; IPI with SERTAD1 PMID:25416956; 1 more
- MASP1: enables, IPI with SERPING1 PMID:10946292; IPI with MBL2 PMID:11290788; IPI with MBL2 PMID:11485744; IPI with FCN3 PMID:11907111; 19 more
- SERPINE2: enables, IPI with HPN PMID:19911255; IPI with PRSS8 PMID:19911255; IPI with FAM9B PMID:25416956; IPI with F2 PMID:3279057
- AIRE: enables, IPI with NCK1 PMID:17474147; IPI with UniProtKB:P68431 PMID:18292755; IPI with PRKDC PMID:20085707; IPI with DAXX (occurs in nucleus) PMID:20185822
- GABPA: enables, IPI with HCFC1 PMID:10675337; IPI with FHL2 PMID:16624878; IPI with METTL23 PMID:24501276; IPI with GABPB2 PMID:28514442; 7 more
- ZMYM3: enables, IPI with H2BC21 (occurs in nucleus) PMID:30021884; IPI with RNASEH2B PMID:30889214; IPI with YWHAG PMID:32814053; IPI with SETDB1 PMID:32814053; 3 more
- RBM26: enables, IPI with HINFP PMID:17577209; IPI with NCK2 PMID:25416956
- SCARB2: enables, IPI with GBA1 PMID:24162852; IPI with RHCG PMID:28514442; IPI with GPR37L1 PMID:32296183; IPI with HIBADH PMID:32296183; 5 more
- PGRMC2: enables, IPI with UniProtKB:P22315 (occurs in mitochondrion) PMID:27599036; IPI with AAAS PMID:27754849; IPI with MFHAS1 PMID:29513927; IPI with PEDS1-UBE2V1 PMID:32296183; 58 more
- HTR5A: enables, IPI with RAMP3 (occurs in plasma membrane) PMID:39083597
- SHMT1: enables, IPI with DHFR, TYMS PMID:22235121; IPI with SULT1A4 PMID:25416956; IPI with MAPK9 PMID:25416956; IPI with IDH3A (occurs in nuclear envelope; occurs in cytosol) PMID:30613765; 5 more
- THOP1: enables, IPI with EPN2 PMID:32296183; IPI with OPTN PMID:32814053
- SLC44A5: enables, IPI with PECAM1 PMID:32814053; IPI with BDNF PMID:32814053; IPI with TGFBR2 PMID:32814053; IPI with HTT PMID:32814053; 5 more
- CIB1: enables, IPI with PSEN2 PMID:10366599; IPI with UBR5 PMID:12011095; IPI with IFI6 PMID:15685448; IPI with WASL PMID:16582881; 38 more
- XRCC5: enables, IPI with WRN PMID:10783163; IPI with MSX2 PMID:12145306; IPI with RUNX2 PMID:12145306; IPI with NAA15 PMID:12145306; 57 more
- IL23A (interleukin 23 subunit alpha): enables, IPI with IL12B PMID:11114383; IPI with IL12B PMID:12023369; IPI with IL23R PMID:12023369; IPI with IL12B PMID:18680750; 3 more
- JUNB: enables, IPI with FOSL1 PMID:16189514; IPI with FOS PMID:16511568; IPI with ATF2 PMID:16511568; IPI with JDP2 PMID:18671972; 69 more
- IL1RAPL1: enables, IPI with NCS1 PMID:12783849; IPI with UniProtKB:Q64487 PMID:21940441; IPI with PTPRD PMID:32822567; IPI with PTPRS PMID:32822567
- C1QTNF8: enables, IPI with C1QL1 PMID:19666007; IPI with RXFP1 PMID:24014093
- GLI4: enables, IPI with KIF1B PMID:32814053; IPI with WFS1 PMID:32814053; IPI with GRN PMID:32814053; IPI with SPRED1 PMID:32814053
- TSR2 (TSR2 ribosome maturation factor): enables, IPI with RPS26 PMID:16189514; IPI with RPS26 PMID:19060904; IPI with GABARAP PMID:20562859; IPI with GABARAPL2 PMID:20562859; 30 more
- CTDSP2: enables, IPI with AR PMID:16724108; IPI with SMAD1 PMID:16882717; IPI with UniProtKB:P14079 PMID:22458338; IPI with CDCA3 PMID:25416956; 7 more
- RPAP2 (RNA polymerase II associated protein 2): enables, IPI with PIH1D1 PMID:24656813; IPI with GPN1 PMID:24981860; IPI with RPRD1B PMID:24981860; IPI with RPRD1A PMID:24997600; 11 more
- ATP6V1G1: enables, IPI with ATP6V1E1 PMID:16169070; IPI with ATP6V1E2 (occurs in nucleus) PMID:21516116; IPI with LDOC1 PMID:25416956; IPI with MAGEA6 PMID:25416956; 11 more
- NELFCD: enables, IPI with NELFA (occurs in nucleus; occurs in NELF complex) PMID:12612062; IPI with ARAF PMID:12620389; IPI with NELFA PMID:20211142; IPI with ARAF PMID:21988832; 11 more
- DEF6: enables, IPI with UniProtKB:I6L996 PMID:25416956; IPI with PLSCR1 PMID:25416956; IPI with TCF4 PMID:25416956; IPI with CDC42EP1 PMID:25416956; 23 more
- RITA1: enables, IPI with RBPJ PMID:21102556; IPI with GOLGA2 PMID:21516116; IPI with GOLGA2 PMID:25416956; IPI with DCP1A PMID:25416956; 3 more
- MS4A2: enables, IPI with TMEM86A PMID:32296183
- AMBP: enables, IPI with CTSB PMID:16364318; IPI with ITIH2 PMID:16873769; IPI with ITIH1 PMID:16873769; IPI with ITIH3 PMID:16873769; 6 more
- SREBF2: enables, IPI with SP1 PMID:10976766; IPI with HNF4A PMID:12855700; IPI with CREBBP PMID:16799563; IPI with MED15 PMID:16799563; 10 more
- TDRD3: enables, IPI with POLR2A PMID:23066109; IPI with POLR2A PMID:26700805; IPI with TOP3B PMID:28176834
- SPATA24: enables, IPI with CALCOCO2 PMID:25416956; IPI with KRT31 PMID:25416956; IPI with LZTS2 PMID:25416956; IPI with KRTAP4-2 PMID:25416956; 23 more
- MCM10: enables, IPI with MCM2 PMID:11095689; IPI with ORC2 PMID:11095689; IPI with ORC2 (occurs in nucleus) PMID:11095689; IPI with MCM6 PMID:11095689; 11 more
- TPM2: enables, IPI with TPM1 (occurs in nucleus) PMID:30021884; IPI with ZNF785 PMID:32296183; IPI with SNAPIN PMID:32296183; IPI with FARS2 PMID:32296183; 8 more
- BFSP1: enables, IPI with NUP62 PMID:25416956; IPI with ZWINT PMID:32296183; IPI with SNAPIN PMID:32296183; IPI with NUP62 PMID:32296183; 7 more
- ARL4D: enables, IPI with CYTH2 PMID:17398095; IPI with CCDC102B PMID:25416956
- CREM: enables, IPI with CDC34 PMID:10373550; IPI with DNMT3A PMID:21976679; IPI with BHLHE40 PMID:32296183; IPI with VENTX PMID:32296183; 16 more
- HELQ: enables, IPI with RAD51C PMID:24005329
- HSPH1: enables, IPI with UniProtKB:Q62392 PMID:17024176; IPI with METTL21A PMID:23349634; IPI with UniProtKB:P0DMV8 PMID:24318877; IPI with UniProtKB:P0DMV9 PMID:24318877; 1 more
- PPP1R12A: enables, IPI with PPP1CB PMID:11067852; IPI with DAPK3 PMID:15292222; IPI with NCKAP1L PMID:16417406; IPI with UniProtKB:O18734 PMID:18073109; 5 more
- ARPC1B: enables, IPI with UniProtKB:Q5ZTM4 (occurs in cytoplasm; occurs in cell periphery) PMID:25944859
- LMO7: enables, IPI with YWHAZ PMID:15161933; IPI with LRIG3 (occurs in perinuclear region of cytoplasm) PMID:30429017; IPI with YWHAZ PMID:35271311
- SOX6: enables, IPI with SHOX PMID:21262861
- CLDN19: enables, IPI with CLDN16 PMID:18188451; IPI with CLDN18 PMID:19706394; IPI with CLDN16 PMID:19706394; IPI with UniProtKB:Q9Z0S6 PMID:19706394; 86 more
- FOXJ3: enables, IPI with NEK6 PMID:32296183
- MT-ND1: enables, IPI with MAP1S PMID:12762840; IPI with NAMPT PMID:18486613; IPI with PARK7 (occurs in brain) PMID:19822128
- EPB41L2: enables, IPI with YWHAG PMID:20936779; IPI with FCGR1A PMID:22003208; IPI with NUMA1 PMID:23870127; IPI with NUMA1 PMID:24996901; 6 more
- ACACB: enables, IPI with UniProtKB:Q8K4K2 PMID:16794074; IPI with HLCS PMID:20085763; IPI with UniProtKB:Q9CQ20 PMID:20457939; IPI with UniProtKB:Q9CQ20 PMID:20952656
- PLP2: enables, IPI with CCR1 (occurs in plasma membrane) PMID:15474493; IPI with KASH5 PMID:25416956; IPI with TMEM79 PMID:25416956; IPI with EMP3 PMID:30614533; 62 more
- CCDC93: enables, IPI with WASHC1 PMID:25355947; IPI with CCDC22 PMID:25355947; IPI with WASHC2A PMID:25355947; IPI with COMMD6 PMID:25355947; 66 more
- CPT2: enables, IPI with MCUR1 PMID:28514442; IPI with CYSRT1 PMID:32296183; IPI with OTX1 PMID:32296183; IPI with MCUR1 PMID:33961781
- ZNF232: enables, IPI with ZNF446 PMID:16189514; IPI with ZNF446 PMID:20211142; IPI with EMD PMID:25416956; IPI with MTUS2 PMID:25416956; 27 more
- ACTR1A: enables, IPI with BCCIP PMID:28394342
- PPP2R1B: enables, IPI with PPP2R5C PMID:16456541; IPI with RALA PMID:17540176; IPI with PPP2R2A PMID:17540176; IPI with PPP2CA PMID:17540176; 25 more
- KCNV1: enables, IPI with GRID2IP PMID:36115835; IPI with MPDZ PMID:36115835; IPI with DLG4 PMID:36115835; IPI with APBA1 PMID:36115835; 15 more
- UEVLD: enables, IPI with MORN4 PMID:33961781
- ZFP14: enables, IPI with MAGOHB PMID:32296183
- UBE2D2: enables, IPI with RNF5 PMID:14667819; IPI with CNOT4 PMID:15001359; IPI with RNF11 PMID:15231748; IPI with RNF43 PMID:18313049; 63 more
- ZDHHC5: enables, IPI with GOLGA7B PMID:31402609; IPI with GOLGA7B (occurs in plasma membrane) PMID:31402609; IPI with UniProtKB:P0DTC2 PMID:32353859; IPI with UniProtKB:P0DTC2 PMID:33060197; 5 more
- NPVF: enables, IPI with SGTA PMID:32296183; IPI with UBQLN2 PMID:32296183
- HTR7: enables, IPI with MATR3 (occurs in nucleus) PMID:19486527; IPI with MATR3 (occurs in nucleus) PMID:30021884
- RBBP4: enables, IPI with HDAC1 (occurs in histone deacetylase complex) PMID:10220385; IPI with SMARCA1 PMID:14609955; IPI with BPTF PMID:14609955; IPI with HDAC1 (occurs in histone deacetylase complex) PMID:19703393; 50 more
- OSTM1: enables, IPI with CLCN7 PMID:32851177; IPI with CLCN7 PMID:33961781; IPI with CLCN7 PMID:35271311; IPI with CLCN7 PMID:40205054
- COTL1: enables, IPI with ALOX5 PMID:11297527; IPI with ALOX5 PMID:16924104; IPI with TERF2IP PMID:21044950; IPI with PDE6H PMID:25416956
- NPPA: enables, IPI with MAGEA12 PMID:25416956; IPI with UBQLN1 PMID:25416956; IPI with HSF2BP PMID:32296183; IPI with MAGEA12 PMID:32296183; 1 more
- NAA38: enables, IPI with NAA35 PMID:19398576; IPI with PDE9A PMID:25416956; IPI with PRR20C PMID:25416956; IPI with N4BP2L2 PMID:25416956; 3 more
- SNTG1: enables, IPI with DMD PMID:10747910; IPI with PLEKHA1 PMID:15485858; IPI with VTN PMID:32296183; IPI with PLEKHA2 PMID:32296183; 3 more
- PASD1 (PAS domain containing repressor 1): enables, IPI with BMAL1 (occurs in nucleus) PMID:25936801
- SNORC: enables, IPI with MGST3 PMID:32296183; IPI with CD53 PMID:32296183; IPI with HIBADH PMID:32296183; IPI with KIR2DL3 PMID:32296183; 18 more
- UBALD1: enables, IPI with MLYCD PMID:32296183
- ADCK2: enables, IPI with SLC25A5 PMID:27499296
- CBARP: enables, IPI with STARD3 PMID:28514442; IPI with NCK2 PMID:32296183; IPI with ABHD16A PMID:32296183; IPI with MS4A13 PMID:32296183; 8 more
- GEMIN6: enables, IPI with SNRPB PMID:11748230; IPI with SNRPE PMID:11748230; IPI with SNRPD2 PMID:11748230; IPI with SNRPD3 PMID:11748230; 32 more
- SIRT4: enables, IPI with GLUD1 PMID:16959573; IPI with SLC25A5 PMID:17715127; IPI with IDE PMID:17715127; IPI with PDHX PMID:25525879; 3 more
- SLC15A2: enables, IPI with PDZK1 PMID:16738539; IPI with ADAM12 PMID:32296183; IPI with TLX3 PMID:32296183; IPI with KRT34 PMID:32296183; 33 more
- GOLGA3: enables, IPI with GOLGA7 PMID:14522980
- ARF3: enables, IPI with LNX1 PMID:32296183; IPI with APP PMID:32814053
- CD44: enables, IPI with UniProtKB:P18011 PMID:11207560; IPI with SELE PMID:19889975; IPI with PDPN PMID:20962267; IPI with SLC7A11 (occurs in cell surface) PMID:21397861; 3 more
- SFTPD: enables, IPI with UniProtKB:Q60997 PMID:12884308; IPI with UPK1A PMID:28228557; IPI with UniProtKB:P0DTC2 PMID:33784482; IPI with ACE2 PMID:33784482; 2 more
- PJA1: enables, IPI with NSMCE3 PMID:20864041; IPI with MAGED1 (occurs in nuclear envelope; occurs in cytosol) PMID:20864041; IPI with NSMCE3 PMID:28514442; IPI with MAGED1 (occurs in nuclear envelope; occurs in cytosol) PMID:32296183; 1 more
- TSPAN14: enables, IPI with ADAM10 (occurs in cell surface) PMID:23091066; IPI with ADAM10 (occurs in cell surface) PMID:26686862
- AOC3: enables, IPI with AOC3 PMID:23349812; IPI with SGTA PMID:32296183; IPI with CLDN9 PMID:32296183; IPI with STX1A PMID:32296183; 7 more
- ZBTB45 (zinc finger and BTB domain containing 45): enables, IPI with BAG4 PMID:32296183
- TRIM3: enables, IPI with ZFYVE28 PMID:19460345; IPI with TRIM2 PMID:28514442; IPI with ASL PMID:32296183; IPI with TRIM21 PMID:32296183; 19 more
- LIN52: enables, IPI with MAGEA6 PMID:32296183; IPI with EPM2AIP1 PMID:32296183
- MESP1: enables, IPI with SPRED1 PMID:32814053
- POSTN: enables, IPI with TGFBI (occurs in keratocyte) PMID:19478074; IPI with TGFBI (occurs in trans-Golgi network) PMID:19478074
- DPY19L3: enables, IPI with KLK6 PMID:32814053
- SLC25A40: enables, IPI with COL1A1 PMID:33961781
- RUSC1: enables, IPI with TRAF6 PMID:19365808; IPI with IKBKG PMID:19365808; IPI with WWP2 PMID:25416956; IPI with FAM9B PMID:25416956; 90 more
- LRRIQ3: enables, IPI with NCK2 PMID:25416956; IPI with NCK2 PMID:26871637
- KRT26: enables, IPI with HGS PMID:32296183; IPI with SNAPIN PMID:32296183; IPI with KRT75 PMID:32296183; IPI with KRT6A PMID:32296183; 18 more
- HCRTR2: enables, IPI with PPIA PMID:32814053; IPI with RAMP1 (occurs in plasma membrane) PMID:39083597; IPI with RAMP3 (occurs in plasma membrane) PMID:39083597
- PMPCA: enables, IPI with H1-1 (occurs in nucleus) PMID:30021884; IPI with ZNF76 PMID:32296183; IPI with H1-1 (occurs in nucleus) PMID:33961781
- ABHD17A: enables, IPI with UniProtKB:P09022 PMID:23088713; IPI with HPGDS PMID:25416956; IPI with HPGDS PMID:31515488
- IL5: enables, IPI with CSF2RB PMID:1495999; IPI with IL5RA PMID:1495999; IPI with IL5RA PMID:22153509
- RPN1: enables, IPI with STT3B (occurs in nucleus) PMID:19167329; IPI with MLEC (occurs in embryonic cell (metazoa)) PMID:22988243; IPI with SGTA PMID:25416956; IPI with UBQLN1 PMID:25416956; 14 more
- ALDH1A1: enables, IPI with DBH PMID:32814053; IPI with GFAP PMID:32814053; IPI with JPH3 PMID:32814053; IPI with PRMT3 PMID:33495566
- FGF16: enables, IPI with MCC PMID:32296183; IPI with INCA1 PMID:32296183; IPI with KRT31 PMID:32296183; IPI with CLP1 PMID:32296183; 3 more
- LRG1: enables, IPI with ENG (occurs in endothelial cell of umbilical vein) PMID:23868260; IPI with ENG PMID:23868260; IPI with TGFBR1 PMID:23868260; IPI with ACVRL1 PMID:23868260; 3 more
- ESM1: enables, IPI with VGLL3 PMID:32296183; IPI with ADAM12 PMID:32296183; IPI with FRS3 PMID:32296183; IPI with PRKAB2 PMID:32296183; 13 more
- SYNM: enables, IPI with DES PMID:11353857; IPI with DTNA PMID:11353857; IPI with DMD PMID:16777071; IPI with UTRN PMID:16777071; 3 more
- RBM7: enables, IPI with ZCCHC8 PMID:16263084; IPI with SF3B2 PMID:22365833; IPI with ZCCHC8 PMID:25578728; IPI with ZCCHC8 PMID:26496610; 17 more
- PCBD1: enables, IPI with FXR2 PMID:16189514; IPI with LNX1 PMID:16189514; IPI with NTAQ1 PMID:16189514; IPI with GORASP2 PMID:16189514; 26 more
- ATP1B2: enables, IPI with ATP1A1 PMID:11027149
- NCF4 (neutrophil cytosolic factor 4): enables, IPI with NCF2 PMID:11483497; IPI with NCF2 PMID:12887891; IPI with NCF1 PMID:15657040; IPI with NCF2 PMID:16297854; 5 more
- NOSTRIN (nitric oxide synthase trafficking): enables, IPI with NOS3 (occurs in plasma membrane) PMID:12446846; IPI with UniProtKB:O08816 PMID:16234328; IPI with NOS3 (occurs in plasma membrane) PMID:16234328; IPI with UniProtKB:P39052 PMID:16234328; 23 more
